# rno-miR-122

Organism: Rattus norvegicus
Source: miRecords validated targets

Validated targets (3):
- Aldoa (aldolase, fructose-bisphosphate A): PMID 18073344
- Gys1 (glycogen synthase 1): PMID 18073344
- Slc7a1 (solute carrier family 7 member 1): PMID 18073344
